fatty acid catabolic process
Danio rerio, ZFIN single-gene phenotypes, by affected structure or process

The chemical reactions and pathways resulting in the breakdown of a fatty acid, any of the aliphatic monocarboxylic acids that can be liberated by hydrolysis from naturally occurring fats and oils. Fatty acids are predominantly straight-chain acids of 4 to 24 carbon atoms, which may be saturated or unsaturated; branched fatty acids and hydroxy fatty acids also occur, and very long chain acids of over 30 carbons are found in waxes.

Identifier: GO:0009062
Synonyms: fatty acid breakdown; fatty acid catabolism; fatty acid degradation
Parent terms: is a fatty acid metabolic process; is a lipid catabolic process; is a monocarboxylic acid catabolic process
Child terms with annotated genes: fatty acid beta-oxidation (1)
Aspect: biological process

Genes whose perturbation gives this phenotype (1):
- tp53 (tumor protein p53): (increased rate) tp53<zdf1/zdf1> ZDB-PUB-220108-1

Further genes annotated to more specific terms (1):
cpt1aa
